Relations of Homo sapiens GREM1 in curated interaction databases, through Pathway Commons

GREM1 interacts with BMP2 (HPRD) [PMID 15064755]; CGAS (BioGRID) [PMID 30471916]; KDR (IntAct) [PMID 20660291]; KRTAP12-2 (IntAct/BioGRID) [PMID 32296183]; MDFI (IntAct/BioGRID) [PMID 32296183]; YWHAH (IntAct/HPRD) [PMID 16545136].